GOBP_POLY_N_ACETYLLACTOSAMINE_METABOLIC_PROCESS
Mus musculus, MSigDB 2026.2.Mm, GO biological process

poly-N-acetyllactosamine metabolic process

Exact source: GO:0030309

Members (7):
B3gnt3 B3gnt8 B3gnt6 B3gnt9 B3gnt2 B4galt5 B3gnt4
